Organism: Homo sapiens
Source: Alliance of Genome Resources disease annotations
Evidence codes: IAGP association of genotype and phenotype

Associated genes (1):
- GORAB (golgin, RAB6 interacting): implicated, IAGP

Disease: geroderma osteodysplasticum
A syndrome characterized by lax and wrinkled skin, progeroid features, hip dislocation, joint laxity, severe short stature/dwarfism, severe osteoporosis, vertebral abnormalities and spontaneous fractures, and developmental delay and mild intellectual deficit that has material basis in homozygous or compound heterozygous mutation in GORAB on 1q24.2.
Identifier: DOID:0111266
Synonyms: geroderma osteodysplastica; geroderma osteodysplastica hereditaria; gerodermia osteodysplastica; GO; GORAB-RELATED CONDITION; Walt Disney dwarfism
Parent terms: is a autosomal recessive disease; is a bone disease; is a syndrome; is a Genetic Skin Diseases; is a Dwarfism
